Organism: Homo sapiens
Source: UniBind robust binding sites (part 2 of 7)
Method: ChIP-seq peaks with a well-placed motif match, within 1000 bases of a transcription start site; from most of the collection's experiments

Genes with a site, most supported first, continued:
ST6GAL1, RPL39L, IL1RAP, OPA1, EEF1A1P23, LINC02028, ENSG00000233058, ENSG00000231770, LSG1, ACAP2, TNK2, UBXN7, RNF168, AC092933.2, ENSG00000232065, PIGX, CEP19, PAK2, MELTF-AS1, DLG1, DLG1-AS1, RUBCN, FYTTD1, ZNF718, ZNF141,
ENSG00000248564, ENSG00000251535, AC079140.6, TMEM175, GAK, UVSSA, SLBP, NSD2, FAM193A, SLC75A1, ENSG00000249673, RGS12, TMEM128, ENSG00000289032, LYAR, ZBTB49, STX18, STX18-AS1, MRFAP1, TBC1D14, TADA2B, SH3TC1, ACOX3, NKX3-2, CPEB2,
CPEB2-DT, CD38, TAPT1, TAPT1-AS1, LCORL, ENSG00000251516, CCDC149, PI4K2B, TBC1D19, ARAP2, ARAP2-AS1, PGM2, SMIM14, SMIM14-DT, UBE2K, RHOH, AC095057.2, TMEM33, ENSG00000249771, CHIC2, ENSG00000287534, CLOCK, EXOC1-AS1, PAICS, PPAT,
REST, IGFBP7, AC111197.1, CENPC, STAP1, UBA6, UBA6-DT, GRSF1, AREG, RCHY1, THAP6, SDAD1, NUP54, ENSG00000286074, BMP2K, BMP2K-DT, CFAP299, SEC31A, THAP9, THAP9-AS1, COPS4, HELQ, MRPS18C, ABRAXAS1, MAPK10,
NUDT9, PPM1K, PPM1K-DT, FAM13A, EIF4E, AC019131.1, METAP1, MTTP, TRMT10A, H2AZ1, ENSG00000245322, SLC39A8, MANBA, UBE2D3, ENSG00000246560, SLC9B1, PPA2, GSTCD, INTS12, CYP2U1-AS1, CYP2U1, HADH, GAR1, GAR1-DT, FAM241A,
AP1AR, ENSG00000260526, ALPK1, USP53, ENSG00000178636, ANXA5, EXOSC9, BBS12, ENSG00000224786, AFG2A, NUDT6, HSPA4L, PLK4, MFSD8, ABHD18, LARP1B, JADE1, NDUFC1, NAA15, RAB33B, RAB33B-AS1, ENSG00000145391, CLGN, SMARCA5, ANAPC10,
ABCE1, ENSG00000285713, OTUD4, SMAD1, FHIP1A-DT, ARFIP1, TIGD4, TRIM2, ENSG00000288637, TMA16, MSMO1, CLCN3, GALNT7-DT, HMGB2, ENSG00000288728, FBXO8, CEP44, SPCS3, SPCS3-AS1, ENSG00000289149, NEIL3, ING2, ING2-DT, CENPU, CCDC110,
ENSG00000249679, CYP4V2, FLJ38576, LOC124900931, MRPL36, ICE1, ICE1-DT, MED10, ENSG00000287031, CCT5, ATPSCKMT, GOLPH3, ENSG00000272086, MTMR12, SPEF2, SLC1A3, NUP155, CCDC152, ENSG00000286656, ENSG00000289206, ENSG00000251131, ENSG00000177738, ANXA2R, ZBTB35, C5orf34,
AC114956.1, EMB, PELO-AS1, GZMA, CDC20B, GPBP1, ENSG00000289152, PLK2, DEPDC1B, ENSG00000287434, SMIM15, ENSG00000251279, KIF2A, ENSG00000288643, ERBIN, ENSG00000269961, PIK3R1, CENPH, ENSG00000280187, MAP1B, ENSG00000285804, TNPO1, ENSG00000249085, ANKRA2, UTP15,
NSA2, GFM2, HMGCR, AC008897.2, POC5, AP3B1, TENT2, MSH3, DHFR, CCNH, ENSG00000285190, LUCAT1, Metazoa_SRP, ARRDC3-AS1, ARRDC3, RFESD, GLRX, CAST, AC009126.1, FAM174A, FAM174A-DT, SLCO4C1, FBXL17, ENSG00000286503, PJA2,
SLC25A46, NREP, APC, TRIM36, PGGT1B, AC008494.3, FEM1C, TMED7, TMED7-TICAM2, ATG12, AP3S1, COMMD10, ENSG00000271918, DTWD2, DMXL1, ENSG00000249494, TNFAIP8, SRFBP1, SNX24, LMNB1, LMNB1-DT, MARCHF3, LYRM7, ENSG00000290020, CDC42SE2,
RAPGEF6, FNIP1, ENSG00000273217, ENSG00000279584, ENSG00000197536, ENSG00000283782, RAD50, SAR1B, SEC24A, DDX46, HNRNPA0, CDC25C, ENSG00000120709, KDM3B, HSPA9, ENSG00000280987, MATR3, PAIP2, STING1, UBE2D2, ENSG00000250692, CYSTM1, EIF4EBP3, SRA1, WDR55,
VTRNA1-1, ENSG00000292256, TAF7, ENSG00000288095, NR3C1, ENSG00000249881, SH3RF2, GRXCR2, TCERG1, CSNK1A1, HMGXB3, TIGD6, ANXA6, AC008641.1, AC011374.1, ATOX1, G3BP1, LOC100652758, GALNT10, LARP1, CNOT8, UBLCP1, ENSG00000288764, PTTG1, CCNG1,
ENSG00000254186, HMMR, NUDCD2, SPDL1, LINC01366, NPM1, ENSG00000253445, LOC105377730, ENSG00000289170, ATP6V0E1, CEP192P1, AC139493.2, FAF2, RNF44, MXD3, DDX41, TMED9, HNRNPAB, ENSG00000289390, CLK4, HNRNPH1, CANX, MGAT1, LINC01962, ENSG00000250222,
TRIM41, MIR4638, SNORD96A, AL138831.2, ENSG00000288904, ENSG00000279368, AL158817.1, SSR1, RIOK1, CAGE1, SNRNP48, SLC35B3, ENSG00000285219, TMEM14B, TMEM14B-DT, ENSG00000272162, HIVEP1, RANBP9, MYLIP, FAM8A1, ENSG00000286885, NUP153, ENSG00000272269, RNF144B, MBOAT1,
ENSG00000227803, E2F3, TDP2, ACOT13, CMAHP, SLC17A3, TRIM38, LINC02980, H4C2, H4C3, H2BC4, ENSG00000291336, H2BC6, ENSG00000283064, H4C4, ENSG00000290055, ZNF184, AL021918.5, H2BC15, H2AC15, H4C13, AL358933.1, ZSCAN16-AS1, ZSCAN31, ENSG00000289467,
ENSG00000290051, ZSCAN23, RPS10, RPS10-NUDT3, SNRPC, DEF6, RPL10A, FKBP5, MAPK14, STK38, SRSF3, MTCH1, TBC1D22B, TMEM217, TMEM217B, SAYSD1, TDRG1, LINC00951, NFYA, CCND3, BICRAL, PEX39, CNPY3, ENSG00000287825, KLHDC3,
MEA1, ZNF318, ENSG00000287055, XPO5, POLH, MAD2L1BP, MCM3, DST, BEND6, KIAA1586, PTP4A1, AL135905.1, LOC128125822, ENSG00000227706, AL713998.4, FAM135A, FAM135A-AS1, EEF1A1, PHIP, AL356776.2, TTK, BCKDHB, PGM3, RWDD2A, CEP162,
SNX14, SYNCRIP, ZNF292, LOC124901355, ENSG00000213204, CFAP206, AKIRIN2, RRAGD, LYRM2, MAP3K7, GPR63, CCNC, HACE1, ENSG00000271099, ATG5, PDSS2, SEC63, ENSG00000272476, SNX3, ENSG00000286562, SESN1, CEP57L1, SMPD2, PPIL6, MICAL1,
WASF1, SLC22A16, SLC60A2, SLC60A2-DT, TRAF3IP2, HDAC2, ENSG00000228624, DSE, TSPYL1, GOPC, CEP85L, TBC1D32, HSF2, SERINC1, PKIB, ENSG00000279114, NCOA7, CENPW, SAMD3, MED23, ENPP3, SGK1, ENSG00000236703, TNFAIP3, ENSG00000237499,
ABRACL, TXLNB, VTA1, NMBR, ENSG00000229017, PEX3, ADAT2, RNA5SP221, STX11, UTRN, FBXO30, EPM2A-DT, ADGB, TAB2, ZC3H12D, PPIL4, PCMT1, ZBTB2, DCPH1, RMND1, FBXO5, AL080276.2, EZR, AL627422.2, LINC02901,
AGPAT4, RPS6KA2, ENSG00000227508, TBP, PDCD2, EIF3B, AC072054.1, AP5Z1, AIMP2, PMS2, INTS15, LOC124901582, ENSG00000290835, GLCCI1, ENSG00000233108, ARL4A, HYCC1, ENSG00000289109, PALS2, HNRNPA2B1, CBX3, SNX10, LINC02981, BBS9, RP9,
HERPUD2, HERPUD2-AS1, MATCAP2, ANLN, ELMO1, ENSG00000188185, MPLKIP, SUGCT, NUDCD3, H2AZ2, H2AZ2-DT, MYO1G, CCM2, FASTKD4, UPP1, GRB10, CHCHD2, BNIP3P11, VKORC1L1, TPST1, SBDS, TYW1, ENSG00000291153, PMS2P4, PMS2P7,
STAG3L3, TBL2, BUD23, DNAJC30, RFC2, GTF2I, HSPB1, DMTF1, DMTF1-AS1, DBF4, SLC25A40, ADAM22, STEAP1, CLDN12, ENSG00000273299, FZD1, CYP51A1, CYP51A1-AS1, ANKIB1, KRIT1, ENSG00000285953, ENSG00000289027, SAMD9L, VPS50, SMURF1,
ZNF394, ZKSCAN5, TRIM4, LAMTOR4, ENSG00000288976, PMS2P1, ENSG00000272752, ENSG00000290682, ENSG00000289690, ENSG00000289691, PPP1R35, PPP1R35-AS1, TSC22D4, LRCH4, FBXO24, PCOLCE-AS1, GIGYF1, SRRT, FIS1, FBXL13, ARMC10, DNAJC2, PSMC2, ENSG00000228393, SYPL1,
PIK3CG, BCAP29, AC004839.2, CBLL1, CBLL1-AS1, PNPLA8, DNAJB9, THAP5, IFRD1, LOC128031837, ENSG00000288640, ENSG00000004866, LSM8, ING3, POT1, ENSG00000224897, ZNF800, IRF5, TNPO3, TPI1P2, AHCYL2, ZC3HC1, COPG2, AC234644.2, LINC-PINT,
MKLN1, AKR1B1, BPGM, CYREN, AC083862.3, TRIM24, ZC3HAV1, LUC7L2, AC083880.1, PARP12, MRPS33, CASP2, ENSG00000231840, CUL1, AC005229.4, EZH2, ENSG00000286171, AC073140.2, LOC155060, ZNF777, ZNF767P, GIMAP2, CDK5, SLC4A2, RHEB,
LMBR1, DNAJB6, FBXO25, AGPAT5, ENSG00000249898, GS1-24F4.2, XKR5, PPP1R3B, TNKS, MTMR9, AF131216.4, LONRF1, PCM1, CSGALNACT1, INTS10, NPM2, REEP4, BIN3, TNFRSF10C, CHMP7, R3HCC1, BNIP3L, INTS9, HMBOX1, SARAF,
AC044849.1, ENSG00000247134, TTI2, SNORD13, ERLIN2, LOC102723701, BAG4, LSM1, VDAC3, SLC20A2, SMIM19, CHRNA6, RB1CC1, ENSG00000288818, ATP6V1H, TCEA1, UBXN2B, CA8, RAB2A, ENSG00000251396, AC068389.2, ASPH, MIR4470, ARMC1, MTFR1,
AC084082.1, VCPIP1, C8orf44-SGK3, ENSG00000245910, CSPP1, COPS5, ARFGEF1, ARFGEF1-DT, RDH10, RPL7, ELOC, LOC105375903, PEX2, ENSG00000288756, ZBTB10, AC009812.1, AC012533.1, FABP5, ENSG00000254027, IMPA1, LRRCC1, NBN, DECR1, C8orf88, RBM12B,
RBM12B-DT, RBM12B-AS1, GEM, DPY19L4, PLEKHF2, STK3, VPS13B, VPS13B-DT, COX6C, AC105328.1, PABPC1, ENSG00000253395, RRM2B, ENSG00000246263, ENSG00000253669, SLC25A32, DCAF13, OXR1, ENSG00000253582, EBAG9, EBAG9UORF, MTBP, MRPL13, ZHX2, ENSG00000272384,
TBC1D31, TYW2, NDUFB9, TATDN1, SQLE, SQLE-DT, LINC00861, LOC124902027, EFR3A, MINCR, MAFA, PARP10, EXOSC4, AC109322.1, ENSG00000290230, CPSF1, AC233992.3, SLC33A2, SMARCA2, VLDLR, VLDLR-AS1, PUM3, ENSG00000289552, CDC37L1, CDC37L1-DT,
JAK2, CD274, ERMP1, BRD10, MIR4665, UHRF2, KDM4C, SNAPC3, PSIP1, CCDC171, SAXO1, RRAGA, HAUS6, RPS6, ACER2, AL391834.3, IFT74, PLAA, IFT74-AS1, C9orf72, APTX, DNAJA1, NOL6, NUDT2, KIF24,
RPP25L, GALT, ENSG00000258728, LOC730098, AL162231.2, ENSG00000261215, DNAJB5, DNAJB5-DT, ARHGEF39, SPAG8, ZBTB5, EXOSC3, TJP2, PTAR1, SMC5, ENSG00000268364, CARNMT1, VPS13A, VPS13A-AS1, TLE4, KIF27, QNG1, CDK20, CKS2, IARS1,
CARD19, LOC101927993, NINJ1, FAM120AOS, ENSG00000289031, FBP1, ZNF510, TDRD7, AL512590.3, TSTD2, NCBP1, SEC61B, ALG2, AL359710.1, SMC2, AL359182.1, CTNNAL1, TXN, INIP, SNX30, SNX30-DT, SLC31A2, POLE3, C9orf43, PSMD5,
PHF19, CNTRL, STOM, LOC102723324, STRBP, MIR181A2HG, PPP6C, RABEPK, HSPA5, HSPA5-DT, TTC16, PTRH1, AL360268.1, SLC27A4, ODF2, SET, ENSG00000179082, LOC124900275, NTMT1, AL136141.1, GPR107, ENSG00000289226, FUBP3, FAM78A, ENSG00000289000,
POMT1, NTNG2, GTF3C4, DDX31, REXO4, RNU6ATAC, SNAPC4, SEC16A, C9orf163, NOTCH1, NALT1, MIR4674, PHPT1, ENSG00000288873, FBXW5, ENSG00000148362, SSNA1, ANAPC2, TUBB4B, NELFB, MRPL41, CA5BP1, RBBP7, SCML2, XK,
RPGR, BCOR, USP9X, RP2, UBA1, CDK16, ARAF, ENSG00000289890, UXT, UXT-AS1, ZNF182, SPACA5, WAS, ENSG00000289245, CCNB3, USP51, ENSG00000288739, SPIN4, MTMR8, MIR223HG, ZMYM3, NONO, OGT, CXCR3, ERCC6L,
JPX, ENSG00000274430, ENSG00000276784, RLIM, PGK1, SH3BGRL, HMGN5, ZNF711, SATL1, CHM, DIAPH2, CENPI, ZMAT1, MORF4L2, ENSG00000231154, SLC25A53, PRPS1, PSMD10, ATG4A, ACSL4, ENSG00000289365, ALG13, LONRF3, UBE2A, ZBTB33,
CUL4B, MCTS1, C1GALT1C1, OCRL, ZDHHC9, ZNF280C, STK26, LINC00629, MAP7D3, RBMX, MTM1, MTMR1, VMA21, AF274853.1, ARHGAP4, MIR3202-1, MIR3202-2, EMD, RPL10, AC245140.2, DNASE1L1, TAFAZZIN, MIB2, CDK11B, FO704657.1,
SKI, TPRG1L, AL513320.1, CEP104, DFFB, LINC01134, ACOT7, AL031848.2, HES2, ESPN, NOL9, TAS1R1, THAP3, CAMTA1, ENSG00000237436, PER3, PARK7, RERE, PIK3CD-AS1, PEX14, AGTRAP, MTHFR, KIAA2013, AL031293.1, CROCCP3,
LOC107985101, LOC105376805, EMC1-AS1, SLC66A1, AKR7A2, TMCO4, OTUD3, HP1BP3, LINC00339, LINC01635, ENSG00000289694, C1QA, ENSG00000289692, KDM1A, TEX46, HNRNPR, PNRC2, SRSF10, RCAN3AS, RUNX3, SYF2, AL031432.4, ENSG00000259984, RHCE, MACO1,
UBXN11, GPATCH3, SLC9A1, LOC105376892, FGR, RCC1, TRNAU1AP, YTHDF2, ENSG00000289291, ENSG00000284543, AL354919.2, TMEM39B, AL445248.1, KPNA6, HDAC1, RBBP4, AK2, PHC2, ENSG00000233246, ZMYM1, TFAP2E-AS1, AGO4, THRAP3, OSCP1, MIR6732,
AL513220.1, SF3A3, UTP11, MYCBP, BMP8B, LOC101929536, LINC02811, PPT1, ZMPSTE24, ENSG00000259943, ZNF684, CTPS1, RIMKLA, ZMYND12, PPCS, CCDC30, ENSG00000288955, EBNA1BP2, CFAP57, MIR6733, DMAP1, ERI3, SNORD46, HECTD3, MAST2,
EFCAB14, LINC00853, ENSG00000225506, RNF11, ORC1, PRPF38A, CZIB, CZIB-DT, GLIS1, YIPF1, SSBP3, MIR4422HG, HSD52, FGGY, NFIA, CACHD1, RAVER2, JAK1, SLC35D1, NEGR1, LRRIQ3, FPGT, FPGT-TNNI3K, ENSG00000181227, USP33,
ENSG00000233008, PRKACB, MCOLN2, LMO4, CDC7, GFI1, RN7SL692P, ENSG00000224093, BCAR3, MIR760, EXTL2, SLC30A7, AC104506.1, DPH5, DPH5-DT, PRMT6, NTNG1, ENSG00000289612, ENSG00000226822, SLC25A24, ENSG00000280186, PRPF38B, ENSG00000290126, GPSM2, CYB561D1,
LINC01397, CEPT1, DRAM2, WNT2B, LRIG2, LRIG2-DT, HIPK1, BCAS2, CSDE1, ATP1A1, TTF2, CD101-AS1, TRIM45, ENSG00000226067, AC244453.2, LINC01145, ENSG00000291242, NBPF12, ACP6, ENSG00000235988, RNVU1-2, MIR6077, RNVU1-3, ENSG00000274020, ENSG00000285062,
RNVU1-27, BOLA1, SF3B4, OTUD7B, FALEC, LOC107985203, SETDB1, MLLT11, PSMD4, ZNF687, ZNF687-AS1, S100A10, FLG-AS1, S100A2, DENND4B, ENSG00000289935, AL358472.4, IL6R, PMVK, AL451085.1, PBXIP1, MUC1, GBA1, ENSG00000203761, GON4L,
SLC25A44, TMEM79, SMG5, TSACC, CCT3, MIR9-1HG, ENSG00000289593, PRCC, NTRK1, CD1D, AIM2, SLAMF8, SNHG28, LOC124904434, ENSG00000279430, PIGM, IGSF8, PEA15, COPA, NCSTN, VANGL2, CD244, USF1, PPOX, ENSG00000290115,
NDUFS2, AL831711.1, OLFML2B, NOS1AP, ENSG00000259788, FAM78B, ENSG00000234142, MPZL1, SFT2D2, KIFAP3, ENSG00000231424, DNM3, PIGC, Z97198.1, RABGAP1L, RABGAP1L-DT, TOR1AIP1, AL353708.3, KIAA1614-AS1, IER5, ENSG00000289589, GLUL, RNASEL, NPL, COLGALT2,
NIBAN1, IVNS1ABP, CDC73, ZBTB41, ENSG00000290127, DENND1B, RNPEP, UBE2T, PPFIA4, CHI3L1, PIK3C2B, MDM4, RBBP5, NUCKS1, SLC41A1, ENSG00000286619, RASSF5, MAPKAPK2, CD55, G0S2, TRAF3IP3, UTP25, RNU5A-8P, LINC00467, ENSG00000287033,
SLC30A1, NEK2, NEK2-DT, PPP2R5A, PACC1, GPATCH2, SPATA17, IARS2, ENSG00000227925, AL513314.1, BROX, AIDA, LOC105372984, FBXO28, NVL, CNIH3, CNIH3-AS2, ENSG00000289962, TMEM63A, PYCR2, ENSG00000255835, PARP1, ITPKB-IT1, PSEN2, JMJD4,
GUK1, IBA57-DT, RN7SKP276, ABCB10, TAF5L, FAM89A, SPRTN, EXOC8, ENSG00000289057, ARID4B, GGPS1, B3GALNT2, MTR, FH, SCCPDH, ENSG00000290683, NLRP3, AL390860.1, LOC102724446, SH3BP5L, MIR3124, ZNF672, RNA5SP298, WDR37, GDI2,
AL596094.1, PFKFB3, PFKFB3-AS1, ENSG00000230322, CAMK1D, FAM107B, MEIG1, COMMD3, COMMD3-BMI1, SPAG6, PIP4K2A, ENKUR, THNSL1, RAB18, ODAD2, AL390866.1, SVIL-AS1, LOC105376473, SVIL, ZNF438, ENSG00000237797, EPC1-AS1, CCNY, ENSG00000271335, ZNF37A,
ENSG00000283930, AL450326.3, ZNF22-AS1, ZNF22, PARGP1, TIMM23, ENSG00000289636, BMS1P1, ZNF488, ENSG00000254929, TIMM23B-AGAP6, TIMM23B, PARG, SGMS1, ENSG00000226200, LOC105378305, IPMK, TFAM, ENSG00000289834, EGR2, REEP3, ENSG00000228065, CTNNA3, HERC4, DNA2,
DDX21, KIFBP, SUPV3L1, TYSND1, LRRC20, ADAMTS14, ENSG00000289592, SPOCK2, ASCC1, ANAPC16, DDIT4, DDIT4-AS1, MICU1, ANXA7, SAMD8, VDAC2, ZNF503, ZNF503-AS2, LRMDA, AC010997.2, POLR3A, ANXA11, MAT1A, BMPR1A, AC067750.1,
RNU1-19P, ENSG00000271880, ENSG00000272734, AL136982.7, STAMBPL1, FAS, IFIT2, IFIT1, PPP1R3C, CPEB3, MARCHF5, IDE, KIF11, HHEX, EXOC6, SLC35G1, TBC1D12, HELLS, SORBS1, ZNF518A, AC021037.1, LOC112268065, MMS19, SLC25A28, ENSG00000260475,
DNMBP, CWF19L1, SLF2, AL138762.1, KAZALD1-DT, BTRC, ADD3, ADD3-AS1, SMC3, PDCD4, NHLRC2, DCLRE1A, SHTN1, AC023283.1, RAB11FIP2, CASC2, EIF3A, ENSG00000289126, OAT, ABRAXAS2, TUBGCP2, MTG1, CYP2E1, IFITM2, ENSG00000288681,
IFITM1, RNH1, LRRC56, IRF7, SLC25A22, PIDD1, POLR2L, TOLLIP, TOLLIP-DT, SLC67A1, NAP1L4, CARS1, AC108448.3, NUP98, AC090587.2, STIM1-AS1, TRIM6, TRIM6-TRIM34, TRIM22, FHIP1B, CNGA4, SMPD1, ARFIP2, TIMM10B, ENSG00000283977,
AC091564.6, MRPL17, PPFIBP2, SYT9-AS1, IPO7, ZNF143, ZNF143-AS1, SBF2-AS1, ADM, CTR9, GALNT18, USP47, TEAD1, LINC02683, CYP2R1, SAAL1, ENSG00000255254, UEVLD, SPTY2D1, ZDHHC13, E2F8, SVIP, AC006299.1, EIF3M, PRRG4,
DEPDC7, C11orf91, CD59, LMO2, NAT10, CD44, CD44-DT, API5, PEX16, ATG13, HARBI1, NR1H3, ACP2, CELF1, AGBL2, CLP1, LINC02739, ENSG00000255139, PATL1, MS4A3, PTGDR2, CPSF7, SDHAF2, ENSG00000256591, FADS2,
FADS3, BEST1, FTH1, ENSG00000279491, INCENP, AP002793.1, TUT1, ENSG00000255508, LBHD1, UQCC3, BSCL2, TTC9C, TAF6L, AP001160.2, NXF1, RTN3, MARK2, RCOR2, FLRT1, AP000721.2, FERMT3, TRPT1, NUDT22, LINC02724, AP005273.1,
NRXN2, SF1, ENSG00000269038, PPP2R5B, VPS51, POLA2, ENSG00000285816, AP000944.6, TIGD3, ENSG00000289231, ENSG00000289883, ZNRD2, ENSG00000260233, ENSG00000290026, RELA, RELA-DT, CFL1, MUS81, RBM4, PC, AP003419.2, CDK2AP2, ENSG00000289343, GSTP1, NDUFV1,
NDUFV1-DT, UNC93B1, KMT5B, C11orf24, LOC105369363, PPP6R3, IGHMBP2, MRPL21, PPFIA1, ENSG00000289074, DHCR7, DHCR7-DT, KRTAP5-9, RNF121, XNDC1N, XNDC1N-ZNF705EP-ALG1L9P, MIR139, RELT, LIPT2, LIPT2-AS1, POLD3, EMSY, EMSY-DT, CAPN5, MYO7A,
AQP11, RSF1, AAMDC, CCDC83, ENSG00000279742, CTSC, LOC101929174, SMCO4, CEP295, MRE11, ANKRD49, SESN3, ARHGAP42, BIRC2, ENSG00000288833, MSANTD4, ALKBH8, SLC35F2, NPAT, ATM, ENSG00000270423, FDX1, BTG4, MIR34C, MIR34B,
TIMM8B, SDHD, ENSG00000255292, FXYD2, TMEM25, TTC36-AS1, ARCN1, PHLDB1, VPS11, LOC124902769, DPAGT1, ENSG00000289124, NLRX1, ENSG00000289553, SORL1-AS1, JHY, ENSG00000229386, ENSG00000290695, SPA17, SIAE, ESAM-AS1, SLC37A2, HYLS1, DDX25, KCNJ5-AS1,
PRDM10, PRDM10-DT, APLP2, RAD52, ERC1, WNT5B, ENSG00000246627, TULP3, AC005865.2, ENSG00000291189, TIGAR, FERRY3, RAD51AP1, NCAPD2, MRPL51, ING4, AC125494.1, ZNF384, ENSG00000289303, SLC2A3, ENSG00000256552, LINC00612, A2M-AS1, ENSG00000214826, LOC374443,
LOC105369728, ENSG00000291107, LINC02470, CLEC12A, SMIM10L1, AC134349.1, ENSG00000255790, MANSC1, APOLD1, H4C16, H2AJ, ENSG00000289909, STRAP, PLEKHA5, PYROXD1, C2CD5, BCAT1, SSPN, AC022509.4, ITPR2, PPFIBP1, AC009509.2, CAPRIN2, LINC00941, AC010198.1,
SINHCAF, CPNE8, ENSG00000257718, ABCD2, SLC2A13, SLC38A1, HDAC7, TMEM106C, ENSG00000279840, COL2A1, SENP1, KANSL2, CCNT1, RHEBL1, LMBR1L, POU6F1, IGFBP6, SOAT2, ESPL1, MYG1-AS1, HOXC5, LINC03234, ENSG00000289854, GTSF1, NCKAP1L,
CD63-AS1, ORMDL2, SARNP, IKZF4, ERBB3, CS, ENSG00000257303, PAN2, SPRYD4, BAZ2A, LOC124902947, ARHGAP9, OS9, METTL1, EEF1AKMT3, AVIL, ATP23, MIRLET7I, LINC01465, PPM1H, AVPR1A, DPY19L2, SRGAP1, IRAK3, DYRK2,
RAP1B, CPM, CPSF6, YEATS4, FRS2, RAB3IP, RAB3IP-DT, ENSG00000289283, ATXN7L3B, AC025257.1, CAPS2, GLIPR1L1, AC121761.2, GLIPR1L2, GLIPR1, KRR1, PHLDA1, ENSG00000257839, BBS10, ZDHHC17, METTL25, CCDC59, ATP2B1, ATP2B1-AS1, ENSG00000245904,
MRPL42, PLXNC1, LINC02453, IKBIP, GAS2L3, ARL1, CHPT1, WASHC3, NUP37, PARPBP, SLC41A2, POLR3B, CRY1, AC078929.1, ENSG00000258072, FICD, LINC01498, MIR4496, CORO1C, SVOP, ENSG00000279630, USP30, KCTD10, UBE3B, MVK,
MMAB, TCHP, GIT2, ANKRD13A, ENSG00000280426, C12orf76, ATP2A2, ARPC3, HVCN1, ATXN2, ATXN2-AS, PTPN11, OAS1, SLC8B1, SDSL, FBXW8, TESC, ENSG00000258285, RAB35, RAB35-AS1, RNU4-1, OASL, ENSG00000279001, KDM2B, TMEM120B,
PSMD9, ENSG00000256950, AC069503.4, VPS33A, ENSG00000256861, RAN, SFSWAP, PXMP2, POLE, ENSG00000256632, ZNF605, LOC124903064, ZNF26, TPTE2-AS1, MPHOSPH8, ZMYM5, AL355001.2, LOC124900339, LINC00327, TNFRSF19, SPATA13, SPATA13-AS1, PARP4, LOC105370295, CPAP,
LSP1P1, ENSG00000276958, MTMR6, RPL21, ENSG00000234772, ENSG00000275294, SLC7A1, UBL3, HMGB1, USPL1, ALOX5AP, N4BP2L1, N4BP2L2, RFC3, RFXAP, UFM1, LINC00571, SLC25A15, SUGT1P3, WBP4, VWA8, VWA8-AS1, DGKH, EPSTI1, DNAJC15,
CCDC122, LACC1, LCP1, LRRC63, RUBCNL, ITM2B, KPNA3, AL136301.1, SPRYD7, WDFY2, ATP7B, ALG11, NEK3, DIAPH3, PCDH9, COMMD6, FBXL3, MYCBP2-AS1, EDNRB, OBI1-AS1, RBM26, RBM26-AS1, NDFIP2, NDFIP2-AS1, SPRY2,
GPC5, ENSG00000289878, TGDS, GPR180, TM9SF2, ENSG00000203441, ZIC2, GGACT, TEX30, LIG4, PRECSIT, TUBGCP3, UPF3A, TTC5, AL356019.1, TEP1, OSGEP, APEX1, ANG, RNASE6, METTL17, NDRG2, TRAJ8, TRAJ7, ACIN1,
SLC7A8, ENSG00000273618, DHRS4L1, EMC9, TM9SF1, ENSG00000288820, NEDD8, NEDD8-MDP1, CIDEB, LTB4R2, LTB4R, HEATR5A, HEATR5A-DT, DTD2, ENSG00000203546, EGLN3, ENSG00000151327, TRAPPC6B, MIA2, MIA2-AS1, DORIP1, ENSG00000258633, KLHL28, TOGARAM1, PRPF39,
PRPF39-DT, RN7SL1, DNAAF2, POLE2, KLHDC1, ARF6, CDKL1, AL359397.1, MAP4K5, SAV1, ENSG00000289866, LOC105370489, NIN, TRIM9, TMX1, FRMD6, ERO1A, PSMC6, GNPNAT1, GNPNAT1-DT, DDHD1, DDHD1-DT, AL365295.1, SAMD4A, GCH1,
NAA30, DAAM1, PCNX4, PCNX4-DT, HIF1A, ENSG00000258777, PPP2R5E, ENSG00000261242, SPTB, FNTB, AL139022.2, MIR4708, AL359232.1, RDH11, ENSG00000289626, DCAF5, EXD2, SNORD56B, RIOX1, DNAL1, ZNF410, DLST, FOS, AC007686.4, ALKBH1,
SLIRP, CEP128, STON2, FOXN3, TTC7B-AS2, ATXN3, LYSET, MOAP1, ENSG00000259066, UBR7, GON7, DDX24, IFI27L1, IFI27L2, PPP4R4, AK7, PAPOLA, ENSG00000260806, VRK1, AL160313.1, EVL, SLC25A29, ENSG00000258620, ENSG00000259161, DYNC1H1,
TRAF3, EIF5, ENSG00000291313, MARK3, ENSG00000270591, MIR4710, INF2, ADSS1, GPR132, IGHV3-72, MKRN3, ENSG00000271616, ENSG00000291258, NSMCE3, ARHGAP11B-DT, ARHGAP11B, MTMR10, LINC02352, KLF13, ARHGAP11A, ENSG00000262728, ARHGAP11A-SCG5, LOC105370759, AVEN, AQR,
ZNF770, BMF, ANKRD63, INAFM2, CHST14, GCHFR, SPINT1, SPINT1-AS1, RTF1, RPAP1, LOC105370791, TMEM62, MAPDA, LCMT2, SERINC4, HYPK, MFAP1, GOLM2, ENSG00000289277, TRIM69, AC051619.6, AFG2B, ENSG00000259354, SLC30A4, ENSG00000179362,
BLOC1S6, ENSG00000260170, SHC4, EID1, GABPB1-IT1, SPPL2A, LYSMD2, MAPK6, ATOSA, CCPG1, PIERCE2, PRTG, MNS1, LINC03065, SNORD3P1, RNF111, FAM81A, GTF2A2, BNIP2, ENSG00000259238, ANXA2, ICE2, RORA-AS1, TPM1, LACTB,
RPS27L, APH1B, USP3-AS1, CSNK1G1, PDCD7, HACD3, MAP2K1, SNAPC5, MIR4512, SMAD3, AAGAB, IQCH, FEM1B, ENSG00000260657, CORO2B, UACA, PKM, HEXA, HEXA-AS1, ENSG00000260729, LINC02259, ADPGK-AS1, SEMA7A, ARID3B, CLK3,
AC100835.1, COMMD4, UBE2Q2, ETFA, HMG20A, PEAK1, TBC1D2B, SH2D7, SKIC8, AC090607.5, MTHFS, ENSG00000277782, TLNRD1, STARD5, LOC105370921, CPEB1, CPEB1-AS1, RAMAC, BTBD1, MIR4515, WDR73, SEC11A, MRPS11, MRPL46, MFGE8,
ZNF710, RN7SL346P, ZNF774, IQGAP1, RCCD1, ENSG00000258384, AC106028.2, AC106028.4, ENSG00000258476, MCTP2, ENSG00000259475, ENSG00000226942, NPRL3, NME4, MCRIP2, FBXL16, CIAO3, UBE2I, AC120498.9, BAIAP3, UNKL, UNKL-AS1, UQCC4, IFT140, JPT2,
MRPS34, EME2, LINC00254, ENSG00000289722, NDUFB10, TBL3, ENSG00000277602, ATP6V0C, ENSG00000259784, PDPK1, SRRM2, SRRM2-AS1, ELOB, AC092117.1, PRSS30P, ENSG00000289222, FLYWCH1, ENSG00000289281, MMP25, OR1F1, LINC00921, ENSG00000290183, TIGD7, ZNF75A, AC025283.2,
ZNF174, ZSCAN32, SLX4, TRAP1, LOC105371062, TFAP4, HMOX2, NMRAL1, CDIP1, TMEM186, ATF7IP2, CIITA, CLEC16A, SOCS1, LITAF, ZC3H7A, AC010654.1, RSL1D1, ENSG00000263307, ERCC4, NDE1, MARF1, MIR484, VPS35L, ACSM3,
ENSG00000275908, ABCA15P, AC005632.3, AC127459.1, UBFD1, EARS2, NDUFAB1, LINC02175, AC133552.5, GSG1L, AC145285.6, SH2B1, AC133550.3, SLC7A5P1, ENSG00000288632, C16orf54, AC009133.3, ENSG00000281348, TBC1D10B, ZNF48, ITGAL, ZNF768, ENSG00000278922, ZNF747, ZNF747-DT,
ENSG00000261459, ZNF689, ENSG00000289491, FBXL19, FBXL19-AS1, VKORC1, ENSG00000255439, KAT8, AC135050.5, ITGAX, RUSF1, RUSF1-DT, VPS35, HDIP1, NETO2, ENSG00000260281, N4BP1, ENSG00000289119, HEATR3, ENSG00000259843, ADCY7, SNX20, CHD9, RBL2, RPGRIP1L,
FTO, AC007336.2, MMP2, MT1E, NUP93-DT, HERPUD1, ARL2BP, KATNB1, USB1, ZNF319, DYNC1LI2, DYNC1LI2-DT, NOL3, FBXL9P, TMEM208, PLEKHG4, DUS2, DDX28, HAS3, CYB5B, AARS1, DDX19B, PSMD7, PSMD7-DT, CFDP1,
AC009163.7, ENSG00000291051, TMEM231, AC025287.2, NUDT7, ENSG00000279681, AC099524.1, ENSG00000289733, HSBP1, CDH13-AS2, ENSG00000288849, AC092275.1, AC092723.3, MAP1LC3B, ENSG00000260498, SNAI3-AS1, ACSF3, AC092120.1, ANKRD11, RPL13, ENSG00000200084, CPNE7, CHMP1A, SPATA33, FANCA,
DBNDD1, DRC4, LIAT1, LOC105371430, YWHAE, MYO1C, RILP, PRPF8, AC130343.2, TRPV3, ENSG00000229782, PSMB6, CAMTA2, AC004771.3, ZFP3, ZFP3-DT, TXNDC17, KIAA0753, LOC122526780, EIF5A, ACAP1, NLGN2, TMEM256, ENSG00000262481, CHRNB1,
MPDU1, MPDU1-AS1, SHBG, SAT2, NAA38, VAMP2, ELAC2, AC005224.1, NCOR1, PIGL, SNHG29, ENSG00000277108, FLII, SMCR8, TOP3A, LGALS9C, ENSG00000154874, ENSG00000291090, MFAP4, ALDH3A2, SPECC1, USP22, MAP2K3, LINC03146, KSR1,
ALDOC, SPAG5, ENSG00000227543, SUPT6H, SDF2, PROCA1, FAM222B, ERAL1, LOC101927018, TP53I13, AC104564.3, ENSG00000290082, CORO6, AC104564.2, AC127024.2, ATAD5, EVI2B, COPRS, SUZ12, LRRC37B, ENSG00000264300, ZNF207, MIR632, CDK5R1, RAD51D,
NLE1, SLFN5, AC022916.1, ENSG00000289211, AC022706.1, SLFN11, SLFN12, SLFN12L, TAF15, AC015849.2, LOC101927369, ZNHIT3, PIGW, MYO19, GGNBP2, DUSP14, ENSG00000289110, SOCS7, ARHGAP23, CWC25, MIR4727, LASP1, ENSG00000265460, CDK12, STARD3,
LRRC3C, AC090844.2, THRA, NR1D1, MSL1, SMARCE1, AC073508.3, ENSG00000278954, JUP, ODAD4, NKIRAS2, STAT5B, STAT3, NAGLU, ENSG00000266929, HSD17B1-AS1, MLX, TUBG1, RETREG3, BRCA1, TMEM106A, LOC124904138, LINC00910, ETV4, UBTF,
DBF4B, ADAM11, GJC1, KIF18B, ENSG00000267334, HEXIM2, ENSG00000224505, MAP3K14, ENSG00000264070, ENSG00000291175, ENSG00000291209, RPRML, MRPL10, CDK5RAP3, SLC35B1, AC015795.1, FAM117A, KAT7, ANKRD40, NME1-NME2, NME1, MMD, DGKE, C17orf67, MSI2,
ENSG00000280233, AC015813.1, RAD51C, TEX14, IGBP1C, DHX40, USP32, CHCT1, PPM1D, MED13, ENSG00000289293, PSMC5, FTSJ3, TCAM1P, CD79B, LRRC37A3, AMZ2P1, BPTF, KPNA2, ARSG, SLC16A6, KCNJ2, KCNJ2-AS1, ENSG00000227036, AC064805.1,
NT5C, ENSG00000279035, ENSG00000265342, GALK1, TRIM65, AC087289.2, AANAT, UBE2O, SNHG16, AC015802.4, JMJD6, METTL23, SEC14L1, TNRC6C, ENSG00000279886, SOCS3, SOCS3-DT, PGS1, USP36, SLC26A11, SGSH, SLC38A10, PDE6G, HGS, ARL16,
P4HB, MAFG, PYCR1, ASPSCR1, RAC3, SLC16A3, CSNK1D, ENSG00000287737, NARF, NARF-AS2, FOXK2, RAB40B, ENSG00000289945, TBCD, QTGAL, ENSG00000288807, USP14, AP001178.3, NDC80, METTL4, MYL12A, AP005329.3, NDUFV2, ENSG00000265257, ENSG00000288939,
ANKRD12, NDUFV2-AS1, ENSG00000266891, VAPA, ENSG00000263682, GNAL, ENSG00000279275, ESCO1, MIB1, RBBP8, AC090912.1, MIR4741, NPC1, TTC39C, MAPRE2, ZSCAN30, ZNF271P, AC011815.1, INO80C, ENSG00000267140, ENSG00000289891, GALNT1, KATNAL2, DYM, POLI,
ENSG00000277324, MALT1, MALT1-AS1, PMAIP1, RTTN, LOC105372180, ENSG00000288828, ENSG00000266256, ENSG00000286186, AC021594.2, RBFA, AC090360.1, BSG, ENSG00000267751, PTBP1, ELANE, CIRBP, FAM174C, NDUFS7, DAZAP1, RPS15, REEP6, ATP8B3, IZUMO4, MOB3A,
PLEKHJ1, SF3A2, MIR6789, AC092068.1, MIR7850, SLC39A3, ENSG00000267001, THOP1, TLE6, NCLN, FZR1, HMG20B, CREB3L3, YJU2, ENSG00000280247, SH3GL1, DPP9, MIR7-3HG, MIR7-3, KDM4B, DENND1C, INSR, TRAPPC5, MYO1F, ZNF121,
ENSG00000266950, PIN1, PIN1-DT, OLFM2, MIR4322, S1PR2, MRPL4, PDE4A, C19orf38, SMARCA4, LDLR, PLPPR2, PRKCSH, ODAD3, ZNF833P, TRMT1, NACC1, IL27RA, AC022098.2, MISP3, AC011509.2, GIPC1, NDUFB7, BST2, BISPR,
NIBAN3, SLC5A5, MPV17L2, CIST1, PDE4C, JUND, MIR3188, GDF15, ISYNA1, ELL, FKBP8, NR2C2AP, LPAR2, ZNF253, ZNF431, POP4, ZNF507, ENSG00000289378, AC010504.1, GRAMD1A, ENSG00000269303, SCN1B, USF2, HAUS5, HAUS5-DT,
KIRREL2, CAPNS1, ZNF585A, ZNF573, ENSG00000267422, DPF1, SPINT2, ENSG00000267375, HNRNPL, SIRT2, NFKBIB, SARS2, MRPS12, SAMD4B, RPS16, TIMM50, DLL3, PSMC4, ZNF780B, MAP3K10, SERTAD1, AC010271.2, NUMBL, ACTMAP, SNRPA,
AXL, DEDD2, PHLDB3, PLAUR, SMG9, ZNF222, ENSG00000267022, ENSG00000267144, ZNF223, ZNF284, ZNF233, ZNF180, MIR4531, CLPTM1, ERCC2, ERCC1, RTN2, CCDC61, PPP5C, PPP5D1P, CALM3, DACT3-AS1, NPAS1, ZC3H4, MIR3190,
MIR3191, KPTN, ENSG00000268061, PLA2G4C, LIG1, ZSWIM9, GRWD1, BAX, LIN7B, PPFIA3, DKKL1, KASH5, LOC101928295, RPS11, PRRG2, NOSIP, BCL2L12, IRF3, PRMT1, MED25, MIR6800, KCNC3, NAPSA, SIGLEC17P, ENSG00000269181

Transcription factor: MYB (MYB proto-oncogene, transcription factor)
